Vascular Endothelial Cell Activation by NO
Homo sapiens, Enrichr library Elsevier Pathway Collection

Set type: genes taking part in a curated pathway
Resource: http://www.transgene.ru/disease-pathways/

Genes (31):
AGT AGTR1 AKT1 CAV1 CHRNA7 DNM1 F3 GJA1 GNAQ HSP90AA1 KDR NFKBIA NOS2 NOS3 NOSIP NOSTRIN PLAT PLAU PLCB3 PLCG1 PTGS2 S1PR2 S1PR3 SERPINE1 SLC7A1
SMPD1 SOD1 TBXA2R VDAC1 VEGFA VWF
